Organism: Homo sapiens
Source: Harmonizome dataset NURSA Protein Complexes
Set type: protein complex
Association: protein-protein complex associations by identification of protein in complex recovered using IP-MS
Measurement: protein complex by immuno-precipitation followed by mass spectrometry

Genes (169):
AHNAK, SPAG5, SH2D4A, LARS1, MYH11, KIF2C, HNRNPR, BAX, CCT8, HEXIM1, CCT3, ANP32E, KHDRBS1, LMO7, HSP90AB1, GATAD2B, CCT5, TLE3, MYL12A, RACGAP1, ACAT1, INF2, DDX17, HSP90AA1, USP5,
RIPOR1, TRIM28, CCT6A, EIF4G1, NDRG1, DDX3X, TUBB3, EIF4A2, EPRS1, GATAD2A, CCDC6, HSF1, EEF1D, MYL6, KPNA1, HNRNPAB, KPNB1, RFC4, SET, HDAC7, IGF2BP1, CHD4, HSPD1, RPS28, TCOF1,
RPL23AP5, COPZ1, TARDBP, NELFA, MATR3, HSPA1L, MAP7, MYCBP, NUMA1, HNRNPC, CNOT2, CDK5RAP3, PDXDC1, DYNLRB2, TICRR, SCRIB, MAP2K1, B3GLCT, CCT2, HNRNPU, YWHAE, HSPA1B, CNOT1, MYL1, PDS5A,
CTTN, ACTG1, DCP1A, EEF1A1, TCP1, RPL24, GMPS, IARS1, DNM2, GAPVD1, TUBA1C, API5, CLASP1, MARS1, PRKAR2A, CDK9, HSPA9, RPL11, SHC1, FAM114A1, QKI, ARHGEF2, KARS1, RIF1, PRCC,
TUBB2B, MYH9, DDX42, TUBB, RPLP0, HNRNPM, AIP, LMNA, CALM2, HSPA5, HSP90B1, WNK1, CSTA, CDC42EP4, IQGAP1, TRMT112, HSPB1, IRX4, CLASP2, HNRNPK, TRIP11, PCBP3, PLIN3, PCBP1, CAPG,
HDAC4, RPL31, PCBP2, ANXA1, NIBAN2, AIMP1, RPL12, HNRNPA1, GIGYF2, APOL2, CKAP5, SNRPD3, PUF60, PFDN2, DSP, SMARCC2, RPS3, YWHAZ, TUBB4B, NPM1, ANKS1A, GBF1, PRKCSH, PPP1R13L, RFC2,
DIAPH1, CDK3, TAF15, ATG3, HSPA8, KIF11, PLIN2, CAD, RPLP2, MAGED2, IPO4, BASP1, SH3GLB1, DDX5, PDE4DIP, UBA52, RRM2, NFATC2IP, RXRA

Set: SC-11421 (HDAC7)
